Carney complex
Homo sapiens, Enrichr library Rare Diseases AutoRIF ARCHS4 Predictions

Set type: genes associated with a disease
Resource: https://amp.pharm.mssm.edu/geneshot/

Genes (200):
PBX2, EIF3B, CERS2, GAK, MOGS, TRIM28, BLTP2, TMEM63B, GNB2, ISY1-RAB43, NFKB2, PI4K2B, PIM3, ARFGEF2, P4HB, SND1, PTPN1, INPPL1, ERF, NAGLU, TRIP10, SBF1, UBE2Z, IRAK1, RAB35,
CIC, GRINA, LMNB2, CAPNS1, PRRC2A, FBRS, INCENP, RAPGEF1, SBNO2, GLUD1, CLCN7, ZDHHC5, DNM2, HNRNPL, TATDN2, DDB1, TRIP12, RUSF1, U2AF2, MAN2B1, ASXL1, LAMP1, TRAPPC10, TLN1, FLII,
PRPF19, CPSF7, SEC16A, KIAA2013, KHNYN, AP1B1, PHRF1, ALDH4A1, CARM1, SLC39A14, TAOK2, RAD23B, CHMP4B, OGFR, BAG6, USF2, MGAT4B, CCAR2, REXO1, TBC1D9B, HCFC1, WDR1, SEPTIN9, CHERP, OSBP,
ZC3H7B, FAM168B, PRPF8, AGPAT3, SEC61A1, ADIPOR2, MINK1, RRBP1, NCOR2, HUWE1, XAB2, RPTOR, EIF4G1, NFE2L1, KLF16, TMEM259, SDF4, DHX37, SMG5, ILRUN, RAB5C, ZNF592, NELFB, HIRA, MAFG,
GAA, STRN4, AKT1S1, EEF2, MAZ, ARHGEF11, C4A, SURF4, INF2, WDR81, TNS3, TRRAP, TGOLN2, APH1A, POLR2A, ANKRD52, POR, DLST, FURIN, PPP6R1, IGF2R, NOP9, KHSRP, HDLBP, LONP1,
FAM120A, TICAM1, AP3D1, MGAT1, TM9SF4, NPLOC4, ZNF865, ANAPC2, TPCN1, SZRD1, SYMPK, UBTF, SUPT6H, DOT1L, PACSIN2, CHPF2, TBC1D2B, ABCC1, CENPB, PRKCSH, MLEC, TRIM25, ATXN7L3, NOMO1, SART1,
ABCD1, SRRM2, GCN1, SUPT5H, HTT, UPF1, PPIF, POM121, NUCB1, CNOT1, UBR4, PES1, DCAF15, SENP3, SRCAP, DHX38, PTBP1, LMNB1, SLC38A10, ARHGEF2, MYO9B, MAPKAPK2, LRRC59, SCAF1, RPN1,
GRN, HNRNPUL1, GATAD2A, ATRN, SLC4A2, NACC1, TNIP1, USP19, GANAB, AKT1, INTS1, KDM5C, CNOT3, CLUH, PCNX3, CMTR1, ACIN1, ATXN2L, SLC39A7, PLEKHM2, CLPTM1, SMARCD2, TJP2, GTF3C1, CCDC71
